Organism: Dictyostelium discoideum
Source: Gene Ontology annotations
Aspect: molecular function
Evidence codes: IBA biological aspect of ancestor; IEA electronic annotation; ISS sequence or structural similarity

Genes annotated directly (1):
- gphn (hypothetical protein): enables, IEA; ISS; IBA

GO term: molybdopterin molybdotransferase activity
Catalysis of the reaction adenylyl-molybdopterin + molybdate = molybdenum cofactor + AMP.
Identifier: GO:0061599
Parent terms: is a transferase activity
